# Charcot-Marie-Tooth disease type 2E

Organism: Xenopus laevis
Source: Alliance of Genome Resources disease annotations
Evidence codes: IEA electronic annotation

A Charcot-Marie-Tooth disease type 2 that has material basis in heterozygous mutation in the light polypeptide neurofilament protein gene (NEFL) on chromosome 8p21.

Associated genes (2):
- nefl.L (neurofilament light chain L homeolog): implicated via orthology, IEA based on NEFL (Hsa)
- nefl.S (neurofilament light chain S homeolog): implicated via orthology, IEA based on NEFL (Hsa)

Identifier: DOID:0110165
Synonyms: autosomal dominant Charcot-Marie-Tooth disease type 2E; Charcot-Marie-Tooth disease, axonal, Type 2E; Charcot-Marie-Tooth neuropathy type 2E; CMT 2E; CMT2E
Parent terms: is a Charcot-Marie-Tooth disease type 2; is a autosomal dominant disease
